Organism: Mus musculus
Source: Mouse Genome Informatics, Mammalian Phenotype annotations of single-gene genotypes

Genes whose perturbation gives this phenotype (353):
- 2810408A11Rik: 2810408A11Rik<tm1a(EUCOMM)Wtsi>/2810408A11Rik<tm1a(EUCOMM)Wtsi>
- Abca16: Abca16<em1(IMPC)J>/Abca16<em1(IMPC)J>
- Abcc5: Abcc5<em1(IMPC)H>/Abcc5<em1(IMPC)H>
- Abcd3: Abcd3<em1(IMPC)J>/Abcd3<em1(IMPC)J>
- Abhd14b: Abhd14b<em1(IMPC)J>/Abhd14b<em1(IMPC)J>
- Acbd5: Acbd5<tm1b(EUCOMM)Wtsi>/Acbd5<tm1b(EUCOMM)Wtsi>; Acbd5<tm1a(EUCOMM)Wtsi>/Acbd5<tm1a(EUCOMM)Wtsi> PMID:33244184
- Acer3: Acer3<tm1Cmao>/Acer3<tm1Cmao> PMID:26474409
- Adarb2: Adarb2<em1(IMPC)Tcp>/Adarb2<em1(IMPC)Tcp>
- Adipor2: Adipor2<tm1b(EUCOMM)Hmgu>/Adipor2<tm1b(EUCOMM)Hmgu>
- Afg3l2: Afg3l2<Emv66>/Afg3l2<+> PMID:19625515
- Agbl1: Agbl1<em1(IMPC)J>/Agbl1<em1(IMPC)J>
- Agrn: Agrn<nmf380>/Agrn<nmf380>
- ahlg: ahlg/ahlg
- Aire (autoimmune regulator): Aire<tm1Mand>/Aire<+> PMID:22490868
- Akap12: Akap12<tm1Ihg>/Akap12<tm1Ihg> PMID:18593908
- Ankfy1: Ankfy1<Gt(RRE069)Byg>/Ankfy1<+> PMID:28588446
- Ankib1 (ankyrin repeat and IBR domain containing 1): Ankib1<tm1b(EUCOMM)Hmgu>/Ankib1<tm1b(EUCOMM)Hmgu>
- Anks1: Anks1<em1(IMPC)Bay>/Anks1<+>
- Anp32e: Anp32e<Gt(RRK001)Byg>/Anp32e<Gt(RRK001)Byg> PMID:20844742
- Ap4e1 (adaptor-related protein complex AP-4, epsilon 1): Ap4e1<tm1b(KOMP)Wtsi>/Ap4e1<tm1b(KOMP)Wtsi>; Ap4e1<em1(IMPC)J>/Ap4e1<em1(IMPC)J>
- Araf: Araf<tm1Mmc>/Araf<tm1Mmc> PMID:8805280; Araf<tm1Mmc>/Y PMID:8805280
- Arhgap32: Arhgap32<tm1Taki>/Arhgap32<tm1Taki> PMID:26979507
- Arl6ip1: Arl6ip1<tm1b(EUCOMM)Hmgu>/Arl6ip1<tm1b(EUCOMM)Hmgu>
- Asah1: Asah1<tm1Medin>/Asah1<tm1Medin> PMID:23681708
- Aspa: Aspa<tm1b(EUCOMM)Wtsi>/Aspa<tm1b(EUCOMM)Wtsi>
- aspb: aspb/aspb
- Atg4b: Atg4b<tm1b(EUCOMM)Hmgu>/Atg4b<tm1b(EUCOMM)Hmgu>
- Atn1: Atn1<tm1b(EUCOMM)Wtsi>/Atn1<tm1b(EUCOMM)Wtsi>
- Atp13a2: Atp13a2<tm1.2Wtd>/Atp13a2<tm1.2Wtd> PMID:25855184
- Atp1a3: Atp1a3<tm1Ute>/Atp1a3<+> PMID:25523819; Atp1a3<tm1Mika>/Atp1a3<+> PMID:30071271
- Atp2b1: Atp2b1<Tg(Thy1-CHMP2B*)1Rene>/Atp2b1<Tg(Thy1-CHMP2B*)1Rene> PMID:27329763
- Atp2b2: Atp2b2<jog>/Atp2b2<jog> PMID:16880690; Atp2b2<Elfin>/Atp2b2<Elfin> PMID:21325754; Atp2b2<m1Btlr>/Atp2b2<m1Btlr>
- Atp8a2: Atp8a2<wl-vmd>/Atp8a2<wl-vmd> PMID:1634998; Atp8a2<agil-2J>/Atp8a2<agil-2J>; Atp8a2<wl>/Atp8a2<wl>; 1 more
- Atxn1: Atxn1<tm1Hzo>/Atxn1<+> PMID:12086639
- AU040320: AU040320<em1(IMPC)J>/AU040320<em1(IMPC)J>
- awg: awg<Tg(GBts1env)832Pkw>/awg<Tg(GBts1env)832Pkw>
- B4gat1: B4gat1<m1Ddg>/B4gat1<tm1(KOMP)Vlcg> PMID:23217742
- Bach2: Bach2<tm1b(EUCOMM)Wtsi>/Bach2<tm1b(EUCOMM)Wtsi>
- Bend6: Bend6<em1(IMPC)J>/Bend6<em1(IMPC)J>
- Bicd2 (BICD cargo adaptor 2): Bicd2<tm1.1Hgrd>/Bicd2<tm1.1Hgrd> PMID:24614806
- Borcs7: Borcs7<Q87X>/Borcs7<Q87X> PMID:30067980
- Btbd2: Btbd2<em1(IMPC)Mbp>/Btbd2<em1(IMPC)Mbp>
- Cacna1a: Cacna1a<tg-6J>/Cacna1a<tg-6J>
- Cacna1s: Cacna1s<mdg>/Cacna1s<mdg> PMID:14300095
- Cacna2d2: Cacna2d2<tm1Svi>/Cacna2d2<tm1Svi> PMID:15331424
- Cad: Cad<em1(IMPC)Mbp>/Cad<+>
- Camk4: Camk4<tm1Arm>/Camk4<tm1Arm> PMID:11069976
- Cars2: Cars2<em1(IMPC)Bay>/Cars2<+>
- Catsperz: Catsperz<tm1.1(KOMP)Vlcg>/Catsperz<tm1.1(KOMP)Vlcg>
- Cav1: Cav1<tm1Mls>/Cav1<tm1Mls> PMID:16750274
- Ccdc28a: Ccdc28a<tm3b(EUCOMM)Wtsi>/Ccdc28a<tm3b(EUCOMM)Wtsi>
- Ccnd1: Ccnd1<tm1Dsn>/Ccnd1<tm1Dsn> PMID:7557388; Ccnd1<tm2(Ccnd2)Pisc>/Ccnd1<tm2(Ccnd2)Pisc> PMID:15657434; Ccnd1<tm1Wbg>/Ccnd1<tm1Wbg> PMID:15657434; 2 more
- Cdkl5 (cyclin dependent kinase like 5): Cdkl5<tm1.1Joez>/Y PMID:23236174; Cdkl5<tm1.2Cogr>/Cdkl5<+> PMID:24838000; Cdkl5<tm1.2Cogr>/Cdkl5<tm1.2Cogr> PMID:24838000; 1 more
- Cers6: Cers6<tm1.1Kwi>/Cers6<tm1.1Kwi> PMID:23760501
- Cfap276: Cfap276<em1Fuxi>/Cfap276<em1Fuxi> PMID:31199454; Cfap276<em1Fuxi>/Cfap276<+> PMID:31199454; Cfap276<em2.1Fuxi>/Cfap276<+> PMID:32592472; 1 more
- Cfhr1: Cfhr1<em1(IMPC)Bay>/Cfhr1<em1(IMPC)Bay>
- Chchd10: Chchd10<em8Lutzy>/Chchd10<+> PMID:30877432
- Cib2: Cib2<tm1b(EUCOMM)Wtsi>/Cib2<tm1b(EUCOMM)Wtsi>
- cla: cla/cla
- Clcn1: Clcn1<adr-mto7J>/Clcn1<adr-mto7J>
- Cln3: Cln3<tm1.1Mem>/Cln3<tm1.1Mem> PMID:12374761; Cln3<tm1Blda>/Cln3<tm1Blda> PMID:17855597
- Cln8: Cln8<mnd>/Cln8<mnd> PMID:3783318
- Col12a1: Col12a1<tm1Debi>/Col12a1<tm1Debi> PMID:24334604
- cpfl7: cpfl7/cpfl7
- Cplx2: Cplx2<tm1Bros>/Cplx2<tm1Bros> PMID:20412316
- Crcp: Crcp<em1(IMPC)J>/Crcp<+>
- Crebrf (CREB3 regulatory factor): Crebrf<Gt(YHD319)Byg>/Crebrf<Gt(YHD319)Byg> PMID:23071095
- crup: crup/crup PMID:16972005
- Csmd3: Csmd3<em1(IMPC)Mbp>/Csmd3<em1(IMPC)Mbp>
- Ctnna2: Ctnna2<cdf>/Ctnna2<cdf> PMID:9060409
- Ctsf: Ctsf<tm1Hap>/Ctsf<tm1Hap> PMID:16508006
- Cyp2u1: Cyp2u1<tm1b(EUCOMM)Wtsi>/Cyp2u1<tm1b(EUCOMM)Wtsi>
- Cyp4f16: Cyp4f16<tm1b(KOMP)Wtsi>/Cyp4f16<tm1b(KOMP)Wtsi>
- Dag1: Dag1<tm4.1Kcam>/Dag1<tm4.1Kcam> PMID:21388311
- Dbf4: Dbf4<tm1b(KOMP)Wtsi>/Dbf4<+>
- Dbnl: Dbnl<tm1Jwnd>/Dbnl<tm1Jwnd> PMID:16601697
- Ddc: Ddc<tm1.1Nwlh>/Ddc<tm1.1Nwlh> PMID:23275025
- Dmrta2 (doublesex and mab-3 related transcription factor like family A2): Dmrta2<tm1Ejbd>/Dmrta2<tm1Ejbd> PMID:22923088
- Dmtf1: Dmtf1<tm1Cjs>/Dmtf1<tm1Cjs> PMID:10898794
- Dnajc11: Dnajc11<spc>/Dnajc11<spc> PMID:25111180
- Dnajc5: Dnajc5<tm1Sud>/Dnajc5<tm1Sud> PMID:15091340
- Dock3 (dedicator of cyto-kinesis 3): Dock3<tm1Dasc>/Dock3<tm1Dasc> PMID:19129390
- Dpysl5: Dpysl5<tm1Gosh>/Dpysl5<tm1Gosh> PMID:21289187
- Dst: Dst<dt-32J>/Dst<dt-32J>; Dst<dt>/Dst<dt> PMID:133598; Dst<Tg4>/Dst<Tg4> PMID:24381311
- Dync1h1 (dynein cytoplasmic 1 heavy chain 1): Dync1h1<tm1.1Sjki>/Dync1h1<+> PMID:29379136
- Dysf: Dysf<tm1Meho>/Dysf<tm1Meho> PMID:15254015; Dysf<prmd>/Dysf<prmd> PMID:15254015
- Eef1b2: Eef1b2<em1(IMPC)J>/Eef1b2<em1(IMPC)J>
- Elavl4: Elavl4<tm1Okn>/Elavl4<tm1Okn> PMID:15764704; Elavl4<em1(IMPC)H>/Elavl4<em1(IMPC)H>
- Elovl6: Elovl6<tm1b(EUCOMM)Hmgu>/Elovl6<tm1b(EUCOMM)Hmgu>
- Elp1: Elp1<tm1.2Id>/Elp1<tm1.2Id> PMID:22922231; Elp1<tm1.1Id>/Elp1<tm1.2Id> PMID:22922231
- Elp2: Elp2<em2Bjw>/Elp2<em2Bjw> PMID:33976153; Elp2<em2Bjw>/Elp2<em3Bjw> PMID:33976153
- Eno3 (enolase 3, beta muscle): Eno3<em1(IMPC)Bay>/Eno3<+>
- Epb41l3 (erythrocyte membrane protein band 4.1 like 3): Epb41l3<tm1.1Jglt>/Epb41l3<tm1.1Jglt> PMID:21966409
- Epg5: Epg5<tm1Ygz>/Epg5<tm1Ygz> PMID:23479740
- Epha4: Epha4<rb>/Epha4<rb>; Epha4<rb-2J>/Epha4<rb-2J>
- Ercc2: Ercc2<tm3Jhjh>/Ercc2<tm3Jhjh> PMID:16904611
- Fam8a1: Fam8a1<em1(IMPC)Bay>/Fam8a1<em1(IMPC)Bay>
- Fbn2: Fbn2<fp>/Fbn2<fp> PMID:20161761; Fbn2<mz>/Fbn2<mz> PMID:20161761; Fbn2<fp>/Fbn2<mz> PMID:20161761
- Fbxl21: Fbxl21<tm2b(EUCOMM)Wtsi>/Fbxl21<tm2b(EUCOMM)Wtsi>
- Fbxo41: Fbxo41<tm1(KOMP)Vlcg>/Fbxo41<tm1(KOMP)Vlcg> PMID:26063905
- Fgf14: Fgf14<tm1Dor>/Fgf14<tm1Dor> PMID:12123606
- Fgf2: Fgf2<tm1b(EUCOMM)Wtsi>/Fgf2<tm1b(EUCOMM)Wtsi>
- Fkbp6: Fkbp6<tm1b(KOMP)Wtsi>/Fkbp6<tm1b(KOMP)Wtsi>
- Fkrp: Fkrp<tm1Itl>/Fkrp<tm1Itl> PMID:20675713
- Fndc4: Fndc4<tm1.1(KOMP)Vlcg>/Fndc4<tm1.1(KOMP)Vlcg>
- Foxb1: Foxb1<tm1Blh>/Foxb1<tm1Blh> PMID:9118797; Foxb1<tm1Sli>/Foxb1<tm1Sli> PMID:9136764
- Foxred2: Foxred2<tm1.1(KOMP)Vlcg>/Foxred2<tm1.1(KOMP)Vlcg>
- Frrs1l: Frrs1l<tm1b(EUCOMM)Hmgu>/Frrs1l<tm1b(EUCOMM)Hmgu> PMID:30692144
- Gabra2: Gabra2<em1(IMPC)H>/Gabra2<em1(IMPC)H>
- Gabrb3: Gabrb3<tm1Geh>/Gabrb3<tm1Geh> PMID:9108119
- Gabrg2: Gabrg2<tm1Lusc>/Gabrg2<tm1Lusc> PMID:7644489; Gabrg2<tm1.1(Gabrg2)Wwis>/Gabrg2<tm1.1(Gabrg2)Wwis> PMID:23457547
- Gbx1 (gastrulation brain homeobox 1): Gbx1<tm1b(KOMP)Wtsi>/Gbx1<tm1b(KOMP)Wtsi>
- Gch1: Gch1<em1Ypt>/Gch1<em1Ypt> PMID:30742839
- Gdap1: Gdap1<tm1.2Geno>/Gdap1<tm1.2Geno> PMID:25860513
- Gdf5: Gdf5<em1(IMPC)H>/Gdf5<em1(IMPC)H>
- Gena119: Gena119/Gena119<+>
- Gena214: Gena214/Gena214<+>
- Glb1: Glb1<tm1Jmat>/Glb1<tm1Jmat> PMID:9337086
- Glra1: Glra1<tm1Rah>/Glra1<+> PMID:12954867; Glra1<spd>/Glra1<spd> PMID:3429842; Glra1<tm1Betz>/Glra1<tm1Betz> PMID:17114051; 1 more
- Glrb: Glrb<spa>/Glrb<spa> PMID:10651857
- Gnl1 (guanine nucleotide binding protein-like 1): Gnl1<em1(IMPC)Tcp>/Gnl1<em1(IMPC)Tcp>
- Gnptab: Gnptab<nym>/Gnptab<nym> PMID:25107912
- Golga1: Golga1<awag>/Golga1<awag>
- Gramd1c: Gramd1c<tm1b(KOMP)Wtsi>/Gramd1c<tm1b(KOMP)Wtsi>
- Gramd2b (GRAM domain containing 2B): Gramd2b<em1(IMPC)J>/Gramd2b<em1(IMPC)J>
- Grid2: Grid2<ho-Nancy>/Grid2<ho-Nancy> PMID:2400906; Grid2<ts3>/Grid2<ts3> PMID:25250835
- Grin1: Grin1<tm1Bhk>/Grin1<tm1Bhk> PMID:22726567
- Grm1 (glutamate receptor, metabotropic 1): Grm1<rcw>/Grm1<rcw>; Grm1<nmf373>/Grm1<nmf373>
- Grm7: Grm7<em1(IMPC)H>/Grm7<em1(IMPC)H>
- Gt(ROSA)26Sor: Gt(ROSA)26Sor<tm407(H1/tetO-RNAi:Large)Arte>/Gt(ROSA)26Sor<+> PMID:24132234; Gt(ROSA)26Sor<tm1.1(CAG-SPAST*C448Y)Baas>/Gt(ROSA)26Sor<tm1.1(CAG-SPAST*C448Y)Baas> PMID:30520996; Gt(ROSA)26Sor<tm1.1(CAG-SPAST*C448Y)Baas>/Gt(ROSA)26Sor<+> PMID:30520996
- Gtf2ird1: Gtf2ird1<Tg(Alb1-Myc)166.8Sst>/Gtf2ird1<Tg(Alb1-Myc)166.8Sst> PMID:16293761; Gtf2ird1<Tg(Alb1-Myc)166.8Sst>/Gtf2ird1<Tg(Alb1-Myc)166.8Sst> PMID:22652393
- Hecw1: Hecw1<tm2b(EUCOMM)Hmgu>/Hecw1<tm2b(EUCOMM)Hmgu>
- Helt (helt bHLH transcription factor): Helt<tm1Wrst>/Helt<tm1Wrst> PMID:16968817
- Herc1: Herc1<tbl>/Herc1<tbl> PMID:20041218
- Hexb: Hexb<tm1Rlp>/Hexb<tm1Rlp> PMID:14722612
- Hipk2: Hipk2<tm1Afus>/Hipk2<tm1Afus> PMID:19364276; Hipk2<tm1Ejh>/Hipk2<tm1Ejh> PMID:17159989
- Hipk4: Hipk4<tm1b(KOMP)Mbp>/Hipk4<tm1b(KOMP)Mbp>
- Hmbs: Hmbs<tm1.1Rjde>/Hmbs<tm1.1Rjde> PMID:30615115
- Hottip: Hottip<tm1Vlcg>/Hottip<tm1Vlcg> PMID:25909911
- Hoxb8: Hoxb8<tm1.1Jdes>/Hoxb8<tm1.1Jdes> PMID:10559485; Hoxb8<tm1Jdes>/Hoxb8<tm1Jdes> PMID:10559485; Hoxb8<tm2Jdes>/Hoxb8<tm2Jdes> PMID:10559485
- Hprt1: Hprt1<tm1Detl>/Hprt1<tm1Detl> PMID:9413985; Hprt1<tm1Detl>/Y PMID:9413985; Hprt1<tm1(MAPT)Dph>/Y PMID:27297240
- Hsd17b4: Hsd17b4<em1(IMPC)Tcp>/Hsd17b4<em1(IMPC)Tcp>
- Hspa4: Hspa4<tm1.1Miv>/Hspa4<tm1.1Miv> PMID:20679486
- Hspd1: Hspd1<Gt(OST171441)Lex>/Hspd1<+> PMID:23466696
- Htra2: Htra2<tm1Jdo>/Htra2<tm1Jdo> PMID:15509788
- Htt: Htt<tm2Detl>/Htt<tm2Detl> PMID:11152661; Htt<tm2Detl>/Htt<+> PMID:11152661; Htt<tm4Mem>/Htt<tm4Mem> PMID:15935052; 2 more
- Idh3b: Idh3b<em1(IMPC)J>/Idh3b<em1(IMPC)J>
- Ift74: Ift74<tm1b(EUCOMM)Hmgu>/Ift74<tm1b(EUCOMM)Hmgu>
- Ighmbp2: Ighmbp2<nmd-2J>/Ighmbp2<nmd-2J> PMID:7749225
- Igsf11: Igsf11<tm1b(KOMP)Wtsi>/Igsf11<tm1b(KOMP)Wtsi>
- Il15: Il15<tm1b(EUCOMM)Hmgu>/Il15<tm1b(EUCOMM)Hmgu>
- inad: inad/inad PMID:15859351
- Ino80: Ino80<tm1.1Schg>/Ino80<+> PMID:23979016
- Inpp4a: Inpp4a<tm1Tsak>/Inpp4a<tm1Tsak> PMID:20463662
- Itsn1: Itsn1<em1(IMPC)H>/Itsn1<em1(IMPC)H>
- Kcna2: Kcna2<Pgu>/Kcna2<+> PMID:20696761
- Kcnj3: Kcnj3<tm1.1(KOMP)Vlcg>/Kcnj3<tm1.1(KOMP)Vlcg>
- Klhdc1: Klhdc1<em1(IMPC)Bay>/Klhdc1<em1(IMPC)Bay>
- Kmt2d: Kmt2d<bapa>/Kmt2d<bapa> PMID:16972005
- Krt71: cu/cu
- Lama2: Lama2<tm1Eeng>/Lama2<tm1Eeng> PMID:9710454; Lama2<dy-2J>/Lama2<dy-2J> PMID:9710454; Lama2<dy-7J>/Lama2<dy-7J>; 2 more
- Lama4: Lama4<tm1Ktry>/Lama4<tm1Ktry> PMID:15699217
- Lamb1: Lamb1<Lt>/Lamb1<+> PMID:26705335
- Lamc1: Lamc1<tm1Strl>/Lamc1<tm1.2Strl> PMID:22767514
- Large1: Large1<myd>/Large1<myd> PMID:939913; Large1<myd>/Large1<myd> PMID:7602333; Large1<myd>/Large1<+> PMID:7602333
- Lepr: Lepr<tm1b(EUCOMM)Wtsi>/Lepr<tm1b(EUCOMM)Wtsi>
- Leprotl1: Leprotl1<tm1b(EUCOMM)Hmgu>/Leprotl1<tm1b(EUCOMM)Hmgu>
- Lncpint: Lncpint<tm1Vlcg>/Lncpint<tm1Vlcg> PMID:25909911
- Lpgat1: Lpgat1<em1(IMPC)J>/Lpgat1<em1(IMPC)J>
- Lpin1: Lpin1<fld>/Lpin1<fld> PMID:18559480; Lpin1<fld>/Lpin1<fld> PMID:2050689; Lpin1<20884>/Lpin1<fld> PMID:19793967
- Lrrc7: Lrrc7<tm1.1Mabk>/Lrrc7<tm1.1Mabk> PMID:22072671
- Ltn1: Ltn1<lister>/Ltn1<lister> PMID:19196968; Ltn1<Gt(RRR322)Byg>/Ltn1<lister> PMID:19196968
- Mafg: Mafg<tm1Jeng>/Mafg<tm1Jeng> PMID:9679061
- Matr3: Matr3<em1Tcp>/Matr3<em1Tcp> PMID:33082323
- Mbp: Mbp<shi>/Mbp<shi> PMID:24849898
- Mcoln1: Mcoln1<tm1Sasl>/Mcoln1<tm1Sasl> PMID:17924347
- Mdga2: Mdga2<Tg(Prnp-PFN1*G118V)838Kiaei>/Mdga2<+> PMID:28040732
- Mecp2: Mecp2<tm1.1Bird>/Y PMID:11242117; Mecp2<tm1.1Bird>/Mecp2<tm1.1Bird> PMID:11242117; Mecp2<tm1.1Bird>/Mecp2<+> PMID:11242117; 14 more
- Meox2: Meox2<tm1Vpa>/Meox2<tm1Vpa> PMID:10403250
- Mettl18: Mettl18<em1(IMPC)J>/Mettl18<em1(IMPC)J>
- Mettl28: 2700097O09Rik<tm1.1(KOMP)Vlcg>/2700097O09Rik<tm1.1(KOMP)Vlcg>
- Minar2: Minar2<tm1b(KOMP)Wtsi>/Minar2<tm1b(KOMP)Wtsi> PMID:32954300
- Mir124a-1: A930011O12Rik/Mir124a-1<tm1Tfur>/A930011O12Rik/Mir124a-1<tm1Tfur> PMID:21857657
- Mir124a-1hg: Mir124a-1hg<tm1Tfur>/Mir124a-1hg<tm1Tfur> PMID:21857657
- Mmaa: Mmaa<em1(IMPC)J>/Mmaa<em1(IMPC)J>
- Morc2a: Morc2a<em1Snupy>/Morc2a<+> PMID:34695197
- mpc292H: mpc292H/mpc292H PMID:27534441
- mpc303H: mpc303H/mpc303H PMID:27534441
- Mpz: Mpz<tm1Msch>/Mpz<tm1Msch> PMID:1384988; Mpz<m1Anu>/? PMID:22219655; Mpz<m1Btlr>/Mpz<m1Btlr>
- Mrgbp: Mrgbp<em1(IMPC)J>/Mrgbp<+>
- Mtmr2: Mtmr2<tm1.1Abol>/Mtmr2<tm1.1Abol> PMID:15557122; Mtmr2<tm1Ueli>/Mtmr2<tm1Ueli> PMID:16249189
- Myo1a (myosin IA): Myo1a<em1(IMPC)Bay>/Myo1a<em1(IMPC)Bay>
- nad: nad/nad PMID:16542671
- Ndrg1: Ndrg1<tm1Myta>/Ndrg1<tm1Myta> PMID:15082788; Ndrg1<str>/Ndrg1<str> PMID:21303696
- Ndrg4: Ndrg4<tm1b(KOMP)Wtsi>/Ndrg4<tm1b(KOMP)Wtsi>
- Ndufs4: Ndufs4<tm1.1Rpa>/Ndufs4<tm1.1Rpa> PMID:18396137; Ndufs4<tm1.1Rpa>/Ndufs4<tm1.1Rpa> PMID:20534480; Ndufs4<fky>/Ndufs4<fky> PMID:22535952
- Nefl: Nefl<tm2.1Liem>/Nefl<+> PMID:25552649
- Nfix: Nfix<tm1Aes>/Nfix<tm1Aes> PMID:17353270
- Ngfr: Ngfr<tm1.2Vk>/Ngfr<tm1.2Vk> PMID:21413144; Ngfr<tm1b(EUCOMM)Wtsi>/Ngfr<tm1b(EUCOMM)Wtsi>; Ngfr<tm1b(EUCOMM)Wtsi>/Ngfr<+>
- Nhlrc1: Nhlrc1<tm1.2Geno>/Nhlrc1<tm1.2Geno> PMID:22186026
- Nipbl (NIPBL cohesin loading factor): Nipbl<Gt(RRS564)Byg>/Nipbl<+> PMID:19763162
- nma: nma/nma PMID:11003693
- nmf313: nmf313/nmf313
- nmf356: nmf356/nmf356
- nmf418: nmf418/nmf418
- nmf419: nmf419/nmf419
- Npas3: Npas3<tm1Ewb>/Npas3<tm1Ewb> PMID:16190882
- Npr2: Npr2<tm1Gar>/Npr2<tm1Gar> PMID:15572448; Npr2<em1(IMPC)H>/Npr2<em1(IMPC)H>
- Nptn: Nptn<tm1b(EUCOMM)Hmgu>/Nptn<tm1b(EUCOMM)Hmgu>
- Nrcam: Nrcam<tm2e.1(KOMP)Wtsi>/Nrcam<+>
- Nrdc: Nrdc<tm1Eiin>/Nrdc<tm1Eiin> PMID:19935654
- Nrros: Nrros<em1(IMPC)H>/Nrros<em1(IMPC)H>
- Nt5dc2: Nt5dc2<em1(IMPC)J>/Nt5dc2<em1(IMPC)J>
- Ntf3: Ntf3<tm1.1Eafx>/Ntf3<tm1.1Eafx> PMID:24068045
- Ntrk3: Ntrk3<tm1Bbd>/Ntrk3<tm1Bbd> PMID:8145824
- nur61: nur61/nur61
- Opa1: Opa1<M1Bewi>/Opa1<+> PMID:19815013
- Orc2: Orc2<em1(IMPC)J>/Orc2<+>
- Osbpl1a: Osbpl1a<em1(IMPC)Bay>/Osbpl1a<em1(IMPC)Bay>
- Pabpn1: Pabpn1<tm1.2Gpvl>/Pabpn1<+> PMID:28575395
- Pafah1b1: Pafah1b1<tm1Awb>/Pafah1b1<+> PMID:10541472
- Pak5: Pak5<em1(IMPC)Mbp>/Pak5<em1(IMPC)Mbp>
- Pax5 (paired box 5): Pax5<tm1Mbu>/Pax5<tm1Mbu> PMID:8790871
- Pcdhb22: Pcdhb22<tm1.1(KOMP)Vlcg>/Pcdhb22<tm1.1(KOMP)Vlcg>
- Pcsk2: Pcsk2<em1(IMPC)H>/Pcsk2<em1(IMPC)H>
- Pedm36: Pedm36/Pedm36<+>
- Pex2: Pex2<tm1Plf>/Pex2<tm1Plf> PMID:12746876
- Pfdn1: Pfdn1<em1(IMPC)J>/Pfdn1<+>
- Pgap3: Pgap3<tm1.1Ymra>/Pgap3<tm1.1Ymra> PMID:22227195
- Phkb: Phkb<em1(IMPC)J>/Phkb<+>
- Pi4k2a: Pi4k2a<Gt(AK0094)Wtsi>/Pi4k2a<Gt(AK0094)Wtsi> PMID:19581584
- Pi4ka: Pi4ka<tm1b(EUCOMM)Wtsi>/Pi4ka<+>
- Pitrm1: Pitrm1<tm1a(KOMP)Wtsi>/Pitrm1<+> PMID:26697887
- Plaa: Plaa<em1Pmi>/Plaa<tm1(NCOM)Cmhd> PMID:28413018
- Plod2: Plod2<em1(IMPC)J>/Plod2<+>
- Plppr5: Plppr5<em2Gpt>/Plppr5<em2Gpt> PMID:33692754
- Pmp22: Pmp22<tm1Lnot>/Pmp22<tm1Lnot> PMID:16436605
- Poc1a: Poc1a<cha>/Poc1a<cha> PMID:15177549
- Polr1c: Polr1c<em1(IMPC)J>/Polr1c<+>
- Pomgnt1: Pomgnt1<Gt(OST179231)Lex>/Pomgnt1<Gt(OST179231)Lex> PMID:16458488
- Ppargc1a: Ppargc1a<tm1Brsp>/Ppargc1a<tm1Brsp> PMID:15454086
- Ppm1a: Ppm1a<tm1b(EUCOMM)Hmgu>/Ppm1a<tm1b(EUCOMM)Hmgu>
- Ppm1l: Ppm1l<tm1Tkoba>/Ppm1l<tm1Tkoba> PMID:27680501
- Ppt1: Ppt1<tm1Aj>/Ppt1<tm1Aj> PMID:15649713
- Ppt2: Ppt2<tm1Hof>/Ppt2<tm1Hof> PMID:14528005
- Prex2: Prex2<Gt(RRD186)Byg>/Prex2<Gt(RRD186)Byg> PMID:18334636
- Prmt8: Prmt8<tm1d(EUCOMM)Wtsi>/Prmt8<tm1d(EUCOMM)Wtsi> PMID:26665171; Prmt8<tm1d(EUCOMM)Wtsi>/Prmt8<+> PMID:26665171
- Prr5: Prr5<em1(IMPC)J>/Prr5<em1(IMPC)J>
- Prss2: Prss2<tm1.1(KOMP)Vlcg>/Prss2<tm1.1(KOMP)Vlcg>
- Prx: Prx<tm1Brp>/Prx<tm1Brp> PMID:10839370
- Psap: Psap<tm2Ggb>/Psap<tm2Ggb> PMID:18480170; Psap<tm3.1Ggb>/Psap<tm3.1Ggb> PMID:20015957; Psap<tm4.1Ggb>/Psap<tm4.1Ggb> PMID:23446636; 2 more
- Psip1: Psip1<Gt(betageo)1Hgs>/Psip1<Gt(betageo)1Hgs> PMID:16980622
- Ptpn20: Ptpn20<tm1b(KOMP)Wtsi>/Ptpn20<tm1b(KOMP)Wtsi>
- Pycr2: Pycr2<tm1a(EUCOMM)Wtsi>/Pycr2<tm1a(EUCOMM)Wtsi>; Pycr2<tm1.1Brre>/Pycr2<tm1.1Brre> PMID:32330411; Pycr2<m1J>/Pycr2<m1J> PMID:33734376
- Rab15: Rab15<tm1a(KOMP)Wtsi>/Rab15<tm1a(KOMP)Wtsi>
- Rab18: Rab18<Gt(EUCE0233a03)Hmgu>/Rab18<Gt(EUCE0233a03)Hmgu> PMID:24764192; Rab18<m1Hongc>/Rab18<m1Hongc> PMID:25779931
- Rab27a: Rab27a<em1(IMPC)Bay>/Rab27a<em1(IMPC)Bay>
- Rai1: Rai1<tm1Jrl>/Rai1<tm1Jrl> PMID:17517686
- Ralgapa1: Ralgapa1<em1(IMPC)J>/Ralgapa1<+>
- Rgsc159: Rgsc159/Rgsc159<+>
- Rgsc1733: Rgsc1733/Rgsc1733<+>
- Riiad1: Riiad1<tm1b(KOMP)Wtsi>/Riiad1<+>
- Rnd3: Rnd3<Gt(OST364657)Lex>/Rnd3<Gt(OST364657)Lex> PMID:21552537
- Rnf10: Rnf10<tm1b(KOMP)Wtsi>/Rnf10<tm1b(KOMP)Wtsi>; Rnf10<em1(IMPC)J>/Rnf10<em1(IMPC)J>
- Rora: Rora<sg>/Rora<sg> PMID:9520475; Rora<tm1Mba>/Rora<tm1Mba> PMID:9520475
- Rorb: Rorb<tm1Mba>/Rorb<tm1Mba> PMID:9670004; Rorb<m1Btlr>/Rorb<m1Btlr>; Rorb<hstp>/Rorb<hstp>
- Rpe65: Rpe65<tm1a(EUCOMM)Hmgu>/Rpe65<tm1a(EUCOMM)Hmgu>
- Rxylt1: Rxylt1<em1(IMPC)J>/Rxylt1<+>
- Sacs: Sacs<tm2Bebr>/Sacs<tm2Bebr> PMID:25260547
- Satb1: Satb1<tm1Kos>/Satb1<tm1Kos> PMID:10716941
- Sbf2: Sbf2<Gt(XH212)Byg>/Sbf2<Gt(XH212)Byg> PMID:17855448
- Scarb2: Scarb2<tm1Psa>/Scarb2<tm1Psa> PMID:25316793
- Scn4a: Scn4a<tm1.1Ljh>/Scn4a<tm1.1Ljh> PMID:18317596; Scn4a<tm1Ljh>/Scn4a<tm1Ljh> PMID:18317596
- Scn8a (sodium channel, voltage-gated, type VIII, alpha): Scn8a<7J>/Scn8a<7J>; Scn8a<med-TgA4Bs>/Scn8a<med-TgA4Bs> PMID:7601440
- Scyl2: Scyl2<tm1.2Spel>/Scyl2<tm1.2Spel> PMID:26203146
- Sema3f: Sema3f<tm1b(EUCOMM)Hmgu>/Sema3f<tm1b(EUCOMM)Hmgu>
- Serinc2: Serinc2<em1(IMPC)J>/Serinc2<em1(IMPC)J>
- Setx: Setx<tm1.1Als>/Setx<+> PMID:29725819
- Sh3tc2: Sh3tc2<tm1.1Rchr>/Sh3tc2<tm1.1Rchr> PMID:19805030
- Shank2: Shank2<tm1.1Tmb>/Shank2<tm1.1Tmb> PMID:22699619; Shank2<em2(IMPC)Rbrc>/Shank2<em2(IMPC)Rbrc>
- Six1: Six1<Cwe>/Six1<Cwe> PMID:19389353
- Ski: Ski<em1(IMPC)Bay>/Ski<+>
- Slc12a6: Slc12a6<tm1Dlp>/Slc12a6<tm1Dlp> PMID:12368912; Slc12a6<tm1Tjj>/Slc12a6<tm1Tjj> PMID:14532115; Slc12a6<tm1.1Garo>/Slc12a6<tm1.1Garo> PMID:22423107
- Slc25a12: Slc25a12<Gt(OST123999)Lex>/Slc25a12<Gt(OST123999)Lex> PMID:23216354
- Slc25a39: Slc25a39<em1(IMPC)Bay>/Slc25a39<+>
- Slc25a46: Slc25a46<atc>/Slc25a46<atc> PMID:28376086
- Slc33a1: Slc33a1<tm1.1Lpu>/Slc33a1<+> PMID:24828632
- Slc41a3: Slc41a3<tm1a(KOMP)Wtsi>/Slc41a3<tm1a(KOMP)Wtsi>
- Slc48a1: Slc48a1<em1(IMPC)Bay>/Slc48a1<+>
- Slc60a2b: Mfsd4b4<em1(IMPC)J>/Mfsd4b4<em1(IMPC)J>
- Slc6a5: Slc6a5<tm1Betz>/Slc6a5<tm1Betz> PMID:14622583
- Slitrk1: Slitrk1<tm1.1(KOMP)Vlcg>/Slitrk1<tm1.1(KOMP)Vlcg>
- Slurp1: Slurp1<tm1Lex>/Slurp1<tm1Lex> PMID:24499735; Slurp1<tm1.1Sgy>/Slurp1<tm1.1Sgy> PMID:24499735
- Slurp2: Slurp2<tm1Lex>/Slurp2<tm1Lex> PMID:26967477; Slurp2<tm1.1Sgy>/Slurp2<tm1.1Sgy> PMID:26967477
- Snap91: Snap91<tm1.1Tmar>/Snap91<tm1.1Tmar> PMID:26412491
- Sox14 (SRY (sex determining region Y)-box 14): Sox14<em1(IMPC)Ccpcz>/Sox14<em1(IMPC)Ccpcz>
- Spag17: Spag17<tm1b(KOMP)Wtsi>/Spag17<tm1b(KOMP)Wtsi>
- Spart: Spart<tm1.1Xen>/Spart<tm1.1Xen> PMID:22619377
- Spata21: Spata21<em1(IMPC)Bay>/Spata21<em1(IMPC)Bay>
- Spg21: Spg21<tm1Mchan>/Spg21<tm1Mchan> PMID:26978163
- Sptbn4 (spectrin beta, non-erythrocytic 4): Sptbn4<qv-9J>/Sptbn4<qv-9J>; Sptbn4<Gt(ROSABetageo)62Sor>/Sptbn4<Gt(ROSABetageo)62Sor> PMID:11807096
- Srbd1: Srbd1<em1(IMPC)J>/Srbd1<+>
- Stam: Stam<tm1Sug>/Stam<tm1Sug> PMID:11340172
- Stambp: Stambp<tm1Sug>/Stambp<tm1Sug> PMID:11713295
- Stk32c: Stk32c<tm2b(KOMP)Wtsi>/Stk32c<tm2b(KOMP)Wtsi>
- Strbp: Strbp<Gt(pGT1.8geo)8Pgr>/Strbp<Gt(pGT1.8geo)8Pgr> PMID:11336498
- Sumf1: Sumf1<Gt(RST760)Byg>/Sumf1<Gt(RST760)Byg> PMID:17360554
- Syce1: Syce1<tm1b(KOMP)Wtsi>/Syce1<tm1b(KOMP)Wtsi>
- Syt8: Syt8<em1(IMPC)J>/Syt8<em1(IMPC)J>
- Tardbp (TAR DNA binding protein): Tardbp<m1H>/Tardbp<+> PMID:24465814; Tardbp<tm3.1Ckjs>/Tardbp<+> PMID:31964415
- Tas2r138: Tas2r138<tm1.1(KOMP)Vlcg>/Tas2r138<tm1.1(KOMP)Vlcg>
- Tbc1d7 (TBC1 domain family, member 7): Tbc1d7<em1Hms>/Tbc1d7<em1Hms> PMID:35584673
- Tbp: Tbp<tm1.1Xjl>/Tbp<+> PMID:24462098
- Tex29: Tex29<tm1.1(KOMP)Vlcg>/Tex29<tm1.1(KOMP)Vlcg>
- Thra: Thra<tm1b(EUCOMM)Wtsi>/Thra<+>
- Tmem108: Tmem108<tm1b(EUCOMM)Wtsi>/Tmem108<tm1b(EUCOMM)Wtsi>
- Tmem256: Tmem256<tm1.1(KOMP)Vlcg>/Tmem256<tm1.1(KOMP)Vlcg>
- Tmem35b: Tmem35b<em1(IMPC)Bay>/Tmem35b<em1(IMPC)Bay>
- Tmem63b: Tmem63b<tm1b(EUCOMM)Wtsi>/Tmem63b<+>
- Tnnc1: Tnnc1<em1(IMPC)J>/Tnnc1<+>
- Toe1: Toe1<tm1.1(KOMP)Vlcg>/Toe1<+>
- Tor1a: Tor1a<tm4.2Wtd>/Tor1a<tm4.2Wtd> PMID:26370418; Tor1a<tm2Wtd>/Tor1a<tm4.2Wtd> PMID:26370418
- Tpk1: Tpk1<em1(IMPC)J>/Tpk1<+>
- Tpo (thyroid peroxidase): Tpo<em1(IMPC)H>/Tpo<em1(IMPC)H>
- Trf: Trf<em1(IMPC)J>/Trf<+>
- Trib2: Trib2<Tg(Thy1-Trh/APP*)2.1Ingm>/Trib2<Tg(Thy1-Trh/APP*)2.1Ingm> PMID:21900558
- Trp53cor1: Trp53cor1<tm1Vlcg>/Trp53cor1<tm1Vlcg> PMID:24381249
- Trpm1: Trpm1<tm1b(KOMP)Wtsi>/Trpm1<tm1b(KOMP)Wtsi>
- Trpm7: Trpm7<tm1Agry>/Trpm7<+> PMID:21045827
- Tspyl4 (TSPY-like 4): Tspyl4<em1(IMPC)J>/Tspyl4<em1(IMPC)J>
- Ttc4: Ttc4<em1(IMPC)Bay>/Ttc4<+>
- Ube2b: Ube2b<tm1b(EUCOMM)Wtsi>/Ube2b<+>
- Ube3a: Ube3a<tm1Alb>/Ube3a<tm1Alb> PMID:9808466
- Ubn1: Ubn1<em1(IMPC)J>/Ubn1<em1(IMPC)J>
- Uchl1: Uchl1<tm1Dgen>/Uchl1<tm1Dgen> PMID:20080621
- Upf3b: Upf3b<Gt(IST14619B5)Tigm>/Y PMID:28948974; Upf3b<Gt(IST14619B5)Tigm>/Upf3b<Gt(IST14619B5)Tigm> PMID:28948974
- Ush1c: Ush1c<tm1a(KOMP)Wtsi>/Ush1c<tm1a(KOMP)Wtsi>
- Usp14: Usp14<nmf375>/Usp14<nmf375>
- Utp4: Utp4<em1(IMPC)J>/Utp4<+>
- Vegfa: Vegfa<tm2Pec>/Vegfa<tm2Pec> PMID:11381259
- Vgf: Vgf<em1(IMPC)H>/Vgf<em1(IMPC)H>
- Vps54: Vps54<wr>/Vps54<wr> PMID:5709840
- Vti1a: Vti1a<tm1.1(KOMP)Vlcg>/Vti1a<tm1.1(KOMP)Vlcg>
- Wdr18: Wdr18<em1(IMPC)J>/Wdr18<+>
- Wdr45: Wdr45<em1Wrst>/Wdr45<em1Wrst> PMID:34043061; Wdr45<em1Wrst>/Y PMID:34043061
- Wdr47: Wdr47<tm1a(EUCOMM)Wtsi>/Wdr47<tm1a(EUCOMM)Wtsi>
- Wdr6: Wdr6<em1(IMPC)J>/Wdr6<em1(IMPC)J>
- Wnt7a: Wnt7a<px-2J>/Wnt7a<px-2J>
- Wwox: Wwox<em1Mald>/Wwox<em1Mald> PMID:36828035
- Yeats2: Yeats2<em1(IMPC)J>/Yeats2<+>
- Zfp106: Zfp106<tm1a(KOMP)Wtsi>/Zfp106<tm1a(KOMP)Wtsi> PMID:26604141
- Zfp706: Zfp706<em1(IMPC)J>/Zfp706<+>
- Zfp827: Zfp827<em1(IMPC)J>/Zfp827<em1(IMPC)J>; Zfp827<em1(IMPC)J>/Zfp827<+>

Phenotype: limb grasping
mice clasp front and/or hind feet almost immediately upon being lifted by tail
Identifier: MP:0001513
Synonyms: abnormal clutching reflex; grasping reflex; hind limb extension reflex; hindlimb extension reflex; limb clamping; limb clasping
Parent terms: is a abnormal reflex
